pre-mRNA branch point binding
Saccharomyces cerevisiae S288C, Gene Ontology annotations

Binding to a pre-mRNA branch point sequence, located upstream of the 3' splice site.

Identifier: GO:0045131
Parent terms: is a pre-mRNA binding
Aspect: molecular function
Evidence codes: IDA direct assay; IEA electronic annotation; IMP mutant phenotype; NAS non-traceable author statement

Genes annotated directly (3):
- LSR1 (ncRNA): enables, IEA
- MSL5 (mRNA splicing protein MSL5): enables, IDA PMID:9182766
- MUD2 (Mud2p): enables, IDA PMID:7926772

Complexes and other annotated entities (2):
- BBP-MUD2 branchpoint-binding complex: enables, IMP PMID:18375978
- U2 small nuclear ribonucleoprotein complex: enables, NAS PMID:16618970
